Organism: Homo sapiens
Source: CellMarker 2.0
Tissue: Spleen
Condition: normal

Marker genes (7):
- MS4A1 (membrane spanning 4-domains A1): reported as CD20; experiment (PMID 31892341, 33853929)
- CR2 (complement C3d receptor 2): experiment (PMID 35154145)
- CD79A (CD79a molecule): experiment (PMID 31892341)
- CR1 (complement C3b/C4b receptor 1 (Knops blood group)): experiment (PMID 35154145)
- CD19 (CD19 molecule): experiment (PMID 27073440, 31892341, 32351704, 33853929)
- CD1C (CD1c molecule): experiment (PMID 35154145)
- CD45RA: experiment (PMID 19700036)

Cell type: B cell, Spleen
Cell Ontology: CL:0000236
Papers: Energy-restricted diets result in higher numbers of CD4+, CD8+, immunoglobulins (A, M, and G), and CD45RA cells in spleen and CD4+, immunoglobulin A, and CD45RA cells in colonic lamina propria of rats. Nutrition research (New York, N.Y.) 2009 (PMID 19700036) | Chitosan promotes immune responses, ameliorates glutamic oxaloacetic transaminase and glutamic pyruvic transaminase, but enhances lactate dehydrogenase levels in normal mice in vivo. Experimental and therapeutic medicine 2016 (PMID 27073440) | scRNA-seq assessment of the human lung, spleen, and esophagus tissue stability after cold preservation. Genome biology 2020 (PMID 31892341) | Single-cell RNA sequencing reveals the heterogeneity of liver-resident immune cells in human. Cell discovery 2020 (PMID 32351704) | Rituximab-resistant splenic memory B cells and newly engaged naive B cells fuel relapses in patients with immune thrombocytopenia. Science translational medicine 2021 (PMID 33853929) | The Splenic Marginal Zone in Children Is Characterized by a Subpopulation of CD27-Negative, Lowly IGHV-Mutated B Cells. Frontiers in immunology 2022 (PMID 35154145)
